ERG (ETS transcription factor ERG) (part 4 of 5)
Homo sapiens, TFLink, small- and large-scale evidence

Targets, continued:
PELI1, PELI2, PELI3, PELO, PELP1, PEMT, PENK, PEPD, PER1, PER2, PER3, PERM1, PERP, PES1, PET100, PET117, PEX1, PEX10, PEX11A, PEX11B, PEX11G, PEX12, PEX13, PEX14, PEX16,
PEX19, PEX2, PEX26, PEX3, PEX39, PEX5, PEX5L, PEX6, PEX7, PF4, PFAS, PFDN1, PFDN2, PFDN4, PFDN5, PFDN6, PFKFB1, PFKFB2, PFKFB3, PFKFB4, PFKL, PFKM, PFKP, PFN1, PFN2,
PFN3, PFN4, PGA3, PGA5, PGAM1, PGAM2, PGAM4, PGAM5, PGAP1, PGAP2, PGAP3, PGAP4, PGAP6, PGBD1, PGBD2, PGBD3, PGBD4, PGBD5, PGC, PGCKA1, PGD, PGF, PGGHG, PGGT1B, PGK1,
PGK2, PGLS, PGLYRP1, PGLYRP2, PGLYRP3, PGLYRP4, PGM1, PGM2, PGM2L1, PGM3, PGM5, PGP, PGPEP1, PGPEP1L, PGR, PGRMC1, PGRMC2, PGS1, PHACTR1, PHACTR2, PHACTR3, PHACTR4, PHAF1, PHAX, PHB1,
PHB2, PHC1, PHC2, PHC3, PHETA1, PHETA2, PHEX, PHF1, PHF10, PHF11, PHF12, PHF13, PHF14, PHF19, PHF2, PHF20, PHF20L1, PHF21A, PHF21B, PHF23, PHF24, PHF3, PHF5A, PHF6, PHF7,
PHF8, PHGDH, PHGR1, PHIP, PHKA1, PHKA2, PHKB, PHKG1, PHKG2, PHLDA1, PHLDA2, PHLDA3, PHLDB1, PHLDB2, PHLDB3, PHLPP1, PHLPP2, PHOSPHO1, PHOSPHO2, PHOX2A, PHOX2B, PHPT1, PHRF1, PHTF1, PHTF2,
PHYH, PHYHD1, PHYHIP, PHYHIPL, PHYKPL, PI15, PI16, PI3, PI4K2A, PI4K2B, PI4KA, PI4KB, PIANP, PIAS1, PIAS2, PIAS3, PIAS4, PIBF1, PICALM, PICK1, PID1, PIDD1, PIERCE1, PIERCE2, PIEZO1,
PIEZO2, PIF1, PIGA, PIGB, PIGBOS1, PIGC, PIGF, PIGG, PIGH, PIGK, PIGL, PIGM, PIGN, PIGO, PIGP, PIGQ, PIGR, PIGS, PIGT, PIGU, PIGV, PIGW, PIGX, PIGY, PIGZ,
PIH1D1, PIH1D2, PIK3AP1, PIK3C2A, PIK3C2B, PIK3C2G, PIK3C3, PIK3CA, PIK3CB, PIK3CD, PIK3CG, PIK3IP1, PIK3R1, PIK3R2, PIK3R3, PIK3R4, PIK3R5, PIK3R6, PIKFYVE, PILRA, PILRB, PIM1, PIM2, PIM3, PIMREG,
PIN1, PIN4, PINK1, PINLYP, PINX1, PIP4K2A, PIP4K2B, PIP4K2C, PIP4P1, PIP4P2, PIP5K1A, PIP5K1B, PIP5K1C, PIP5KL1, PIPOX, PIR, PISD, PITHD1, PITPNA, PITPNB, PITPNC1, PITPNM1, PITPNM2, PITPNM3, PITRM1,
PITX1, PITX2, PITX3, PIWIL1, PIWIL2, PIWIL3, PIWIL4, PJA1, PJA2, PJVK, PKD1, PKD1L1, PKD1L2, PKD1L3, PKD2, PKD2L1, PKD2L2, PKDCC, PKDREJ, PKHD1, PKHD1L1, PKIA, PKIB, PKIG, PKM,
PKMYT1, PKN1, PKN2, PKN3, PKNOX1, PKNOX2, PKP1, PKP2, PKP3, PKP4, PLA1A, PLA2G12A, PLA2G15, PLA2G1B, PLA2G2C, PLA2G2E, PLA2G2F, PLA2G4A, PLA2G4B, PLA2G4C, PLA2G4D, PLA2G4E, PLA2G4F, PLA2G5, PLA2G6,
PLA2G7, PLA2R1, PLAA, PLAAT1, PLAAT3, PLAAT4, PLAAT5, PLAC8, PLAC9, PLAG1, PLAGL1, PLAGL2, PLAT, PLAU, PLAUR, PLB1, PLBD1, PLBD2, PLCB1, PLCB2, PLCB3, PLCB4, PLCD1, PLCD3, PLCD4,
PLCE1, PLCG1, PLCG2, PLCH1, PLCH2, PLCL1, PLCL2, PLCXD1, PLCXD2, PLCXD3, PLCZ1, PLD1, PLD2, PLD3, PLD4, PLD5, PLD6, PLEC, PLEK, PLEK2, PLEKHA1, PLEKHA2, PLEKHA3, PLEKHA4, PLEKHA5,
PLEKHA6, PLEKHA7, PLEKHA8, PLEKHB1, PLEKHB2, PLEKHD1, PLEKHF1, PLEKHF2, PLEKHG1, PLEKHG2, PLEKHG3, PLEKHG4, PLEKHG4B, PLEKHG5, PLEKHG6, PLEKHG7, PLEKHH1, PLEKHH2, PLEKHH3, PLEKHJ1, PLEKHM1, PLEKHM2, PLEKHM3, PLEKHN1, PLEKHO1,
PLEKHO2, PLGRKT, PLIN1, PLIN2, PLIN3, PLIN4, PLIN5, PLK1, PLK2, PLK3, PLK4, PLK5, PLLP, PLOD1, PLOD2, PLOD3, PLP1, PLP2, PLPBP, PLPP1, PLPP2, PLPP3, PLPP4, PLPP5, PLPP6,
PLPP7, PLPPR1, PLPPR2, PLPPR3, PLPPR5, PLRG1, PLS1, PLS3, PLSCR1, PLSCR2, PLSCR3, PLSCR4, PLTP, PLVAP, PLXDC1, PLXDC2, PLXNA1, PLXNA2, PLXNA3, PLXNA4, PLXNB1, PLXNB2, PLXNB3, PLXNC1, PLXND1,
PM20D1, PM20D2, PMAIP1, PMEL, PMEPA1, PMF1, PMFBP1, PML, PMM1, PMM2, PMP22, PMPCA, PMPCB, PMS1, PMS2, PMVK, PNCK, PNISR, PNKD, PNKP, PNLDC1, PNLIPRP1, PNLIPRP2, PNLIPRP3, PNMA1,
PNMA2, PNMA3, PNMA5, PNMA8A, PNMA8B, PNMA8C, PNMT, PNN, PNO1, PNP, PNPLA1, PNPLA2, PNPLA3, PNPLA4, PNPLA5, PNPLA6, PNPLA7, PNPLA8, PNPO, PNPT1, PNRC1, PNRC2, POC1A, POC1B, POC1B-GALNT4,
POC5, PODN, PODNL1, PODXL, PODXL2, POF1B, POFUT1, POFUT2, POFUT3, POFUT4, POGK, POGLUT1, POGLUT2, POGLUT3, POGZ, POLA1, POLA2, POLB, POLD1, POLD2, POLD3, POLD4, POLDIP2, POLDIP3, POLE,
POLE2, POLE3, POLE4, POLG, POLG2, POLH, POLI, POLK, POLL, POLM, POLN, POLQ, POLR1A, POLR1B, POLR1C, POLR1D, POLR1E, POLR1F, POLR1G, POLR1H, POLR2A, POLR2B, POLR2C, POLR2D, POLR2E,
POLR2F, POLR2G, POLR2H, POLR2I, POLR2J, POLR2J2, POLR2J3, POLR2K, POLR2L, POLR2M, POLR3A, POLR3B, POLR3C, POLR3D, POLR3E, POLR3F, POLR3G, POLR3GL, POLR3H, POLR3K, POLRMT, POM121, POM121C, POM121L12, POM121L2,
POMC, POMGNT1, POMGNT2, POMK, POMP, POMT1, POMT2, POMZP3, PON1, PON2, PON3, POP1, POP4, POP5, POP7, POPDC1, POPDC2, POPDC3, POR, PORCN, POSTN, POT1, POTEC, POTEE, POTEG,
POTEH, POU2AF1, POU2AF2, POU2AF3, POU2F1, POU2F2, POU2F3, POU3F1, POU3F2, POU3F3, POU4F1, POU4F2, POU4F3, POU5F1, POU5F1B, POU5F2, POU6F1, POU6F2, PP2D1, PPA1, PPA2, PPAN, PPARA, PPARD, PPARG,
PPARGC1A, PPARGC1B, PPAT, PPBP, PPCDC, PPCS, PPDPF, PPDPFL, PPEF1, PPFIA1, PPFIA2, PPFIA3, PPFIA4, PPFIBP1, PPFIBP2, PPHLN1, PPIA, PPIB, PPIC, PPID, PPIE, PPIF, PPIG, PPIH, PPIL1,
PPIL2, PPIL3, PPIL4, PPIL6, PPIP5K2, PPL, PPM1A, PPM1B, PPM1D, PPM1E, PPM1F, PPM1G, PPM1H, PPM1J, PPM1K, PPM1L, PPM1M, PPM1N, PPME1, PPOX, PPP1CA, PPP1CB, PPP1CC, PPP1R10, PPP1R11,
PPP1R12A, PPP1R12B, PPP1R12C, PPP1R13B, PPP1R13L, PPP1R14A, PPP1R14B, PPP1R14C, PPP1R15A, PPP1R15B, PPP1R16A, PPP1R16B, PPP1R17, PPP1R18, PPP1R1A, PPP1R1B, PPP1R1C, PPP1R2, PPP1R21, PPP1R26, PPP1R27, PPP1R2B, PPP1R2C, PPP1R35, PPP1R36,
PPP1R37, PPP1R3A, PPP1R3B, PPP1R3C, PPP1R3D, PPP1R3E, PPP1R3F, PPP1R3G, PPP1R42, PPP1R7, PPP1R8, PPP1R9A, PPP1R9B, PPP2CA, PPP2CB, PPP2R1A, PPP2R1B, PPP2R2A, PPP2R2B, PPP2R2C, PPP2R2D, PPP2R3A, PPP2R3B, PPP2R3C, PPP2R5A,
PPP2R5B, PPP2R5C, PPP2R5D, PPP2R5E, PPP3CA, PPP3CB, PPP3CC, PPP3R1, PPP3R2, PPP4C, PPP4R1, PPP4R2, PPP4R3A, PPP4R3B, PPP4R4, PPP5C, PPP5D1P, PPP6C, PPP6R1, PPP6R2, PPP6R3, PPRC1, PPT1, PPT2, PPTC7,
PPWD1, PPY, PQBP1, PRAC1, PRAC2, PRADC1, PRAF2, PRAG1, PRAM1, PRAME, PRAMEF19, PRAP1, PRB2, PRB4, PRC1, PRCC, PRCD, PRCP, PRDM1, PRDM10, PRDM11, PRDM12, PRDM13, PRDM14, PRDM15,
PRDM16, PRDM2, PRDM4, PRDM5, PRDM6, PRDM7, PRDM8, PRDM9, PRDX1, PRDX2, PRDX3, PRDX4, PRDX5, PRDX6, PREB, PRELID1, PRELID2, PRELID3A, PRELID3B, PRELP, PREP, PREPL, PREX1, PREX2, PRF1,
PRG2, PRH1, PRICKLE1, PRICKLE2, PRICKLE3, PRICKLE4, PRIM1, PRIM2, PRIMA1, PRIMPOL, PRKAA1, PRKAA2, PRKAB1, PRKAB2, PRKACA, PRKACB, PRKACG, PRKAG1, PRKAG2, PRKAG3, PRKAR1A, PRKAR1B, PRKAR2A, PRKAR2B, PRKCA,
PRKCB, PRKCD, PRKCE, PRKCG, PRKCH, PRKCI, PRKCQ, PRKCSH, PRKCZ, PRKD1, PRKD2, PRKD3, PRKDC, PRKG1, PRKG2, PRKN, PRKRA, PRKRIP1, PRKX, PRL, PRLH, PRLHR, PRLR, PRM1, PRM3,
PRMT1, PRMT2, PRMT2IP, PRMT3, PRMT5, PRMT6, PRMT7, PRMT8, PRMT9, PRND, PRNP, PRNT, PROB1, PROC, PROCA1, PROCR, PRODH2, PROK1, PROK2, PROKR1, PROM1, PROM2, PROP1, PRORP, PROS1,
PROSER1, PROSER2, PROSER3, PROX1, PROX2, PROZ, PRP4K, PRPF18, PRPF19, PRPF3, PRPF31, PRPF38A, PRPF38B, PRPF39, PRPF4, PRPF40A, PRPF40B, PRPF6, PRPF8, PRPH, PRPS1, PRPS2, PRPSAP1, PRPSAP2, PRR11,
PRR12, PRR13, PRR14, PRR14L, PRR15, PRR15L, PRR16, PRR18, PRR19, PRR20A, PRR20B, PRR20C, PRR20D, PRR20E, PRR22, PRR23A, PRR23B, PRR23C, PRR23E, PRR25, PRR27, PRR29, PRR3, PRR34, PRR35,
PRR36, PRR4, PRR5, PRR5-ARHGAP8, PRR5L, PRR7, PRR9, PRRC1, PRRC2A, PRRC2B, PRRC2C, PRRG1, PRRG2, PRRG3, PRRG4, PRRT1, PRRT1B, PRRT2, PRRT3, PRRT4, PRRX1, PRRX2, PRSS12, PRSS16, PRSS2,
PRSS21, PRSS22, PRSS23, PRSS27, PRSS3, PRSS33, PRSS35, PRSS36, PRSS38, PRSS41, PRSS42P, PRSS45P, PRSS46P, PRSS48, PRSS50, PRSS51, PRSS53, PRSS54, PRSS55, PRSS56, PRSS57, PRSS8, PRTFDC1, PRTG, PRTN3,
PRUNE1, PRUNE2, PRX, PRXL2A, PRXL2B, PRXL2C, PSAP, PSAPL1, PSAT1, PSCA, PSD, PSD2, PSD3, PSD4, PSEN1, PSEN2, PSENEN, PSG4, PSG8, PSIP1, PSKH1, PSKH2, PSMA1, PSMA2, PSMA3,
PSMA4, PSMA5, PSMA6, PSMA7, PSMA8, PSMB1, PSMB10, PSMB11, PSMB2, PSMB3, PSMB4, PSMB5, PSMB6, PSMB7, PSMB8, PSMB9, PSMC1, PSMC2, PSMC3, PSMC3IP, PSMC4, PSMC5, PSMC6, PSMD1, PSMD10,
PSMD11, PSMD12, PSMD13, PSMD14, PSMD2, PSMD3, PSMD4, PSMD5, PSMD6, PSMD7, PSMD8, PSMD9, PSME1, PSME2, PSME3, PSME3IP1, PSME4, PSMF1, PSMG1, PSMG2, PSMG3, PSMG4, PSORS1C1, PSORS1C2, PSPC1,
PSPH, PSPN, PSRC1, PSTK, PSTPIP1, PSTPIP2, PTAFR, PTAR1, PTBP1, PTBP2, PTBP3, PTCD1, PTCD2, PTCD3, PTCH1, PTCH2, PTCHD1, PTCHD4, PTCRA, PTDSS1, PTDSS2, PTEN, PTER, PTF1A, PTGDR,
PTGDR2, PTGDS, PTGER1, PTGER2, PTGER3, PTGER4, PTGES, PTGES2, PTGES3, PTGES3L, PTGFR, PTGFRN, PTGIR, PTGIS, PTGR1, PTGR2, PTGR3, PTGS1, PTGS2, PTH, PTH1R, PTH2, PTH2R, PTHLH, PTK2,
PTK2B, PTK6, PTK7, PTMA, PTMS, PTOV1, PTP4A1, PTP4A2, PTP4A3, PTPA, PTPDC1, PTPMT1, PTPN1, PTPN11, PTPN12, PTPN13, PTPN14, PTPN18, PTPN2, PTPN20, PTPN21, PTPN22, PTPN23, PTPN3, PTPN4,
PTPN5, PTPN6, PTPN7, PTPN9, PTPRA, PTPRB, PTPRC, PTPRCAP, PTPRD, PTPRE, PTPRF, PTPRG, PTPRH, PTPRJ, PTPRK, PTPRM, PTPRN, PTPRN2, PTPRO, PTPRQ, PTPRR, PTPRS, PTPRT, PTPRU, PTPRZ1,
PTRH1, PTRH2, PTRHD1, PTS, PTTG1, PTTG1IP, PTX3, PTX4, PUDP, PUF60, PUM1, PUM2, PUM3, PURA, PURB, PURG, PUS1, PUS10, PUS3, PUS7, PUS7L, PUSL1, PVALB, PVALEF, PVR,
PVRIG, PWP1, PWP2, PWWP2A, PWWP2B, PWWP3A, PXDC1, PXDN, PXDNL, PXK, PXMP2, PXMP4, PXN, PXT1, PXYLP1, PYCARD, PYCR1, PYCR2, PYCR3, PYDC1, PYGB, PYGL, PYGM, PYGO1, PYGO2,
PYM1, PYROXD1, PYROXD2, PYURF, PYY, PZP, QARS1, QDPR, QKI, QNG1, QPCT, QPCTL, QPRT, QRFP, QRFPR, QRICH1, QRICH2, QRSL1, QSER1, QSOX1, QSOX2, QTGAL, QTMAN, QTRT1, QTRT2,
R3HCC1, R3HCC1L, R3HDM1, R3HDM2, R3HDM4, R3HDML, RAB10, RAB11A, RAB11B, RAB11FIP1, RAB11FIP2, RAB11FIP3, RAB11FIP4, RAB11FIP5, RAB12, RAB13, RAB14, RAB15, RAB17, RAB18, RAB19, RAB1A, RAB1B, RAB20, RAB21,
RAB22A, RAB23, RAB24, RAB25, RAB26, RAB27A, RAB27B, RAB28, RAB29, RAB2A, RAB2B, RAB30, RAB31, RAB32, RAB33A, RAB33B, RAB34, RAB35, RAB36, RAB37, RAB38, RAB39A, RAB39B, RAB3A, RAB3B,
RAB3C, RAB3D, RAB3GAP1, RAB3GAP2, RAB3IL1, RAB3IP, RAB40A, RAB40AL, RAB40B, RAB40C, RAB41, RAB42, RAB43, RAB44, RAB4A, RAB4B, RAB5A, RAB5B, RAB5C, RAB5IF, RAB6A, RAB6B, RAB6C, RAB6D, RAB7A,
RAB7B, RAB8A, RAB8B, RAB9A, RAB9B, RABAC1, RABEP1, RABEP2, RABEPK, RABGAP1, RABGAP1L, RABGEF1, RABGGTA, RABGGTB, RABIF, RABL2A, RABL2B, RABL3, RABL6, RAC1, RAC2, RAC3, RACGAP1, RACK1, RAD1,
RAD17, RAD18, RAD21, RAD21L1, RAD23A, RAD23B, RAD50, RAD51, RAD51AP1, RAD51AP2, RAD51B, RAD51C, RAD51D, RAD52, RAD54B, RAD54L, RAD54L2, RAD9A, RAD9B, RADIL, RADX, RAE1, RAET1E, RAET1G, RAET1L,
RAF1, RAG1, RAG2, RAI1, RAI14, RAI2, RALA, RALB, RALBP1, RALGAPA1, RALGAPA2, RALGAPB, RALGDS, RALGPS1, RALGPS2, RALY, RALYL, RAMAC, RAMP1, RAMP2, RAMP3, RAN, RANBP1, RANBP10, RANBP17,
RANBP2, RANBP3, RANBP3L, RANBP6, RANBP9, RANGAP1, RANGRF, RAP1A, RAP1B, RAP1GAP, RAP1GAP2, RAP1GDS1, RAP2A, RAP2B, RAP2C, RAPGEF1, RAPGEF2, RAPGEF3, RAPGEF4, RAPGEF5, RAPGEF6, RAPGEFL1, RAPH1, RAPSN, RARA,
RARB, RARG, RARRES1, RARRES2, RARS1, RARS2, RASA1, RASA2, RASA3, RASA4, RASA4B, RASAL1, RASAL2, RASAL3, RASD1, RASD2, RASEF, RASGEF1A, RASGEF1B, RASGEF1C, RASGRF1, RASGRF2, RASGRP1, RASGRP2, RASGRP3,
RASGRP4, RASIP1, RASL10A, RASL10B, RASL11A, RASL11B, RASL12, RASSF1, RASSF10, RASSF2, RASSF3, RASSF4, RASSF5, RASSF6, RASSF7, RASSF8, RASSF9, RAVER1, RAVER2, RAX, RAX2, RB1, RB1CC1, RBAK, RBAK-RBAKDN,
RBBP4, RBBP5, RBBP6, RBBP7, RBBP8, RBBP8NL, RBBP9, RBCK1, RBFA, RBFOX1, RBFOX2, RBFOX3, RBIS, RBKS, RBL1, RBL2, RBM10, RBM11, RBM12, RBM12B, RBM14, RBM15, RBM15B, RBM17, RBM18,
RBM19, RBM20, RBM22, RBM23, RBM24, RBM25, RBM26, RBM27, RBM28, RBM3, RBM33, RBM34, RBM38, RBM39, RBM4, RBM41, RBM42, RBM43, RBM44, RBM45, RBM46, RBM47, RBM48, RBM4B, RBM5,
RBM6, RBM7, RBM8A, RBMS1, RBMS2, RBMS3, RBMX, RBMX2, RBMXL1, RBMXL2, RBP1, RBP4, RBP5, RBP7, RBPJ, RBPJL, RBPMS, RBPMS2, RBSN, RBX1, RC3H1, RC3H2, RCAN1, RCAN2, RCAN3,
RCBTB1, RCBTB2, RCC1, RCC1L, RCC2, RCCD1, RCE1, RCHY1, RCL1, RCN1, RCN2, RCN3, RCOR1, RCOR2, RCOR3, RCSD1, RD3, RD3L, RDH10, RDH11, RDH12, RDH13, RDH14, RDH5, RDH8,
RDM1, RDX, REC114, REC8, RECK, RECQL, RECQL4, RECQL5, REDIC1, REELD1, REEP1, REEP2, REEP3, REEP4, REEP5, REEP6, REG1B, REG4, REL, RELA, RELB, RELCH, RELL1, RELL2, RELN,
RELT, REM1, REM2, REN, RENBP, REP15, REPIN1, REPS1, REPS2, RER1, RERE, RERG, RERGL, RESF1, RESP18, REST, RET, RETN, RETNLB, RETREG1, RETREG2, RETREG3, RETSAT, REV1, REV3L,
REX1BD, REXO1, REXO2, REXO4, REXO5, RFC1, RFC2, RFC3, RFC4, RFC5, RFESD, RFFL, RFK, RFLNA, RFLNB, RFNG, RFPL1, RFPL2, RFPL3, RFPL3S, RFPL4B, RFT1, RFTN1, RFTN2, RFWD3,
RFX1, RFX2, RFX3, RFX4, RFX5, RFX6, RFX7, RFX8, RFXANK, RFXAP, RGCC, RGL1, RGL2, RGL3, RGL4, RGMA, RGMB, RGN, RGP1, RGPD3, RGPD4, RGPD8, RGR, RGS1, RGS10,
RGS11, RGS12, RGS14, RGS16, RGS17, RGS18, RGS19, RGS2, RGS20, RGS22, RGS3, RGS4, RGS5, RGS6, RGS7, RGS7BP, RGS8, RGS9, RGS9BP, RHAG, RHBDD1, RHBDD2, RHBDD3, RHBDF1, RHBDF2,
RHBDL1, RHBDL2, RHBDL3, RHBG, RHCE, RHCG, RHD, RHEB, RHEBL1, RHEX, RHNO1, RHO, RHOA, RHOB, RHOBTB1, RHOBTB2, RHOBTB3, RHOC, RHOD, RHOF, RHOG, RHOH, RHOJ, RHOQ, RHOT1,
RHOT2, RHOU, RHOV, RHPN1, RHPN2, RIBC1, RIBC2, RIC1, RIC3, RIC8A, RIC8B, RICTOR, RIDA, RIF1, RIGI, RIIAD1, RILP, RILPL1, RILPL2, RIMBP2, RIMKLA, RIMKLB, RIMOC1, RIMS1, RIMS2,
RIMS3, RIMS4, RIN1, RIN2, RIN3, RING1, RINL, RINT1, RIOK1, RIOK2, RIOK3, RIOX1, RIOX2, RIPK1, RIPK2, RIPK3, RIPK4, RIPOR1, RIPOR2, RIPOR3, RIPPLY2, RIPPLY3, RIT1, RITA1, RLBP1,
RLF, RLIG1, RLIM, RLN2, RLN3, RMC1, RMDN1, RMDN2, RMDN3, RMI1, RMI2, RMND1, RMND5A, RMND5B, RMP64, RNASE1, RNASE10, RNASE11, RNASE12, RNASE2, RNASE4, RNASE6, RNASE7, RNASE8, RNASEH1,
RNASEH2A, RNASEH2B, RNASEH2C, RNASEK, RNASEK-C17orf49, RNASEL, RNASET2, RND1, RND2, RND3, RNF10, RNF103, RNF11, RNF111, RNF112, RNF113A, RNF113B, RNF114, RNF115, RNF121, RNF122, RNF123, RNF125, RNF126, RNF128,
RNF13, RNF130, RNF135, RNF138, RNF139, RNF14, RNF141, RNF144A, RNF144B, RNF145, RNF146, RNF148, RNF149, RNF150, RNF151, RNF152, RNF157, RNF166, RNF167, RNF168, RNF169, RNF17, RNF170, RNF175, RNF180,
RNF181, RNF182, RNF183, RNF185, RNF186, RNF187, RNF19A, RNF19B, RNF2, RNF20, RNF207, RNF208, RNF212, RNF212B, RNF213, RNF214, RNF215, RNF216, RNF217, RNF220, RNF222, RNF223, RNF224, RNF225, RNF227,
RNF24, RNF25, RNF26, RNF31, RNF32, RNF34, RNF38, RNF39, RNF4, RNF40, RNF41, RNF43, RNF44, RNF5, RNF6, RNF7, RNF8, RNFT1, RNFT2, RNGTT, RNH1, RNLS, RNMT, RNPC3, RNPEP,
RNPEPL1, RNPS1, RO60, ROBO1, ROBO2, ROBO3, ROBO4, ROCK1, ROCK2, ROGDI, ROM1, ROMO1, ROPN1B, ROPN1L, ROR1, ROR2, RORA, RORB, RORC, ROS1, RP1, RP1L1, RP2, RP9, RPA1,
RPA2, RPA3, RPAIN, RPAP1, RPAP2, RPAP3, RPE, RPE65, RPEL1, RPF1, RPF2, RPGR, RPGRIP1, RPGRIP1L, RPH3A, RPH3AL, RPIA, RPL10, RPL10A, RPL10L, RPL11, RPL12, RPL13, RPL13A, RPL14,
RPL15, RPL17, RPL17-C18orf32, RPL18, RPL18A, RPL19, RPL21, RPL22, RPL22L1, RPL23, RPL23A, RPL24, RPL26, RPL26L1, RPL27, RPL27A, RPL28, RPL29, RPL3, RPL30, RPL31, RPL32, RPL34, RPL35, RPL35A,
RPL36, RPL36A, RPL36A-HNRNPH2, RPL36AL, RPL37, RPL37A, RPL38, RPL39, RPL39L, RPL3L, RPL4, RPL41, RPL5, RPL6, RPL7, RPL7A, RPL7L1, RPL8, RPL9, RPLP0, RPLP1, RPLP2, RPN1, RPN2, RPP14,
RPP21, RPP25, RPP25L, RPP30, RPP38, RPP40, RPRD1A, RPRD1B, RPRD2, RPRM, RPRML, RPS10, RPS10-NUDT3, RPS11, RPS12, RPS13, RPS14, RPS15, RPS15A, RPS16, RPS17, RPS18, RPS19, RPS19BP1, RPS2,
RPS20, RPS21, RPS23, RPS24, RPS25, RPS26, RPS27, RPS27A, RPS27AP5, RPS27L, RPS28, RPS29, RPS3, RPS3A, RPS4X, RPS4Y1, RPS5, RPS6, RPS6KA1, RPS6KA2, RPS6KA3, RPS6KA4, RPS6KA5, RPS6KA6, RPS6KB1,
RPS6KB2, RPS6KC1, RPS6KL1, RPS7, RPS8, RPS9, RPSA, RPTOR, RPUSD1, RPUSD2, RPUSD3, RPUSD4, RRAD, RRAGA, RRAGB, RRAGC, RRAGD, RRAS, RRAS2, RRBP1, RREB1, RRM1, RRM2, RRM2B, RRN3,
RRP1, RRP12, RRP15, RRP1B, RRP36, RRP7A, RRP8, RRP9, RRS1, RSAD1, RSAD2, RSBN1, RSBN1L, RSF1, RSKR, RSL1D1, RSL24D1, RSPH1, RSPH10B2, RSPH14, RSPH3, RSPH4A, RSPH6A, RSPH9, RSPO1,
RSPO2, RSPO3, RSPO4, RSPRY1, RSRC1, RSRC2, RSRP1, RSU1, RTBDN, RTCA, RTCB, RTEL1, RTEL1-TNFRSF6B, RTF1, RTF2, RTKN, RTKN2, RTL10, RTL3, RTL5, RTL6, RTL8A, RTL8B, RTL8C, RTN1,
RTN2, RTN3, RTN4, RTN4IP1, RTN4R, RTN4RL1, RTN4RL2, RTP1, RTP2, RTP3, RTP4, RTP5, RTRAF, RTTN, RUBCN, RUBCNL, RUFY1, RUFY2, RUFY3, RUFY4, RUMY1, RUMY2, RUNDC1, RUNDC3A, RUNDC3B,
RUNX1, RUNX1T1, RUNX2, RUNX3, RUSC1, RUSC2, RUSF1, RUVBL1, RUVBL2, RWDD1, RWDD2A, RWDD2B, RWDD3, RWDD4, RXFP1, RXFP3, RXFP4, RXRA, RXRB, RXRG, RXYLT1, RYBP, RYK, RYR1, RYR2,
RYR3, S100A1, S100A10, S100A11, S100A12, S100A13, S100A14, S100A16, S100A2, S100A3, S100A4, S100A5, S100A6, S100A8, S100A9, S100B, S100P, S100PBP, S100Z, S1PR1, S1PR2, S1PR3, S1PR4, S1PR5, SAA1,
SAAL1, SAC3D1, SACK1A, SACK1B, SACK1C, SACK1D, SACK1E, SACK1F, SACK1G, SACK1H, SACM1L, SACS, SAE1, SAFB, SAFB2, SAG, SALL1, SALL2, SALL3, SALL4, SAMD10, SAMD11, SAMD12, SAMD13, SAMD14,
SAMD15, SAMD3, SAMD4A, SAMD4B, SAMD5, SAMD8, SAMD9, SAMD9L, SAMHD1, SAMM50, SAMSN1, SAMTOR, SANBR, SAP130, SAP18, SAP25, SAP30, SAP30BP, SAP30L, SAPCD1, SAPCD2, SAR1A, SAR1B, SARAF, SARDH,
SARM1, SARNP, SARS1, SARS2, SART1, SART3, SASH1, SASH3, SASS6, SAT1, SAT2, SATB1, SATB2, SATL1, SAV1, SAXO1, SAXO2, SAXO4, SAXO5, SAXO6, SAYSD1, SBDS, SBF1, SBF2, SBK1,
SBK2, SBK3, SBNO1, SBNO2, SBSN, SBSPON, SC5D, SCAF1, SCAF11, SCAF4, SCAF8, SCAI, SCAMP1, SCAMP2, SCAMP3, SCAMP4, SCAMP5, SCAND1, SCAND3, SCAP, SCAPER, SCARA3, SCARA5, SCARB1, SCARB2,
SCARF1, SCARF2, SCCPDH, SCD, SCD5, SCEL, SCFD1, SCFD2, SCG2, SCG3, SCG5, SCGB1A1, SCGB1C1, SCGB1D1, SCGB2A1, SCGB2A2, SCGB2B2, SCGB3A1, SCGN, SCHIP1, SCIMP, SCIN, SCLT1, SCLY, SCMH1,
SCML1, SCML2, SCML4, SCN11A, SCN1A, SCN1B, SCN2A, SCN2B, SCN3A, SCN3B, SCN4A, SCN4B, SCN5A, SCN7A, SCN8A, SCN9A, SCNM1, SCNN1A, SCNN1B, SCNN1D, SCNN1G, SCO1, SCO2, SCOC, SCP2,
SCPEP1, SCRG1, SCRIB, SCRN1, SCRN2, SCRN3, SCRT1, SCRT2, SCT, SCTR, SCUBE1, SCUBE2, SCUBE3, SCX, SCYGR1, SCYGR10, SCYGR5, SCYL1, SCYL2, SCYL3, SDAD1, SDC1, SDC2, SDC3, SDC4,
SDCBP, SDCBP2, SDCCAG8, SDE2, SDF2, SDF2L1, SDF4, SDHA, SDHAF1, SDHAF2, SDHAF3, SDHAF4, SDHB, SDHC, SDHD, SDK1, SDK2, SDR16C5, SDR39U1, SDR42E1, SDR9C7, SDS, SDSL, SEBOX, SEC11A,
SEC11C, SEC13, SEC14L1, SEC14L2, SEC14L3, SEC14L4, SEC14L5, SEC14L6, SEC16A, SEC16B, SEC22A, SEC22B, SEC22C, SEC23A, SEC23B, SEC23IP, SEC24A, SEC24B, SEC24C, SEC24D, SEC31A, SEC31B, SEC61A1, SEC61A2, SEC61B,
SEC61G, SEC62, SEC63, SECISBP2, SECISBP2L, SECTM1, SEH1L, SEL1L, SEL1L2, SEL1L3, SELE, SELENBP1, SELENOF, SELENOH, SELENOI, SELENOK, SELENOM, SELENON, SELENOO, SELENOP, SELENOS, SELENOT, SELENOV, SELENOW, SELL,
SELP, SELPLG, SEM1, SEMA3A, SEMA3B, SEMA3C, SEMA3D, SEMA3E, SEMA3F, SEMA3G, SEMA4A, SEMA4B, SEMA4C, SEMA4D, SEMA4F, SEMA4G, SEMA5A, SEMA5B, SEMA6A, SEMA6B, SEMA6C, SEMA6D, SEMA7A, SEMG1, SEMG2,
SENP1, SENP2, SENP3, SENP3-EIF4A1, SENP5, SENP6, SENP7, SENP8, SEPHS1, SEPHS2, SEPSECS, SEPTIN1, SEPTIN10, SEPTIN11, SEPTIN12, SEPTIN2, SEPTIN3, SEPTIN4, SEPTIN5, SEPTIN6, SEPTIN7, SEPTIN8, SEPTIN9, SERAC1, SERBP1,
SERF2, SERGEF, SERHL2, SERINC1, SERINC2, SERINC3, SERINC4, SERINC5, SERP1, SERP2, SERPINA1, SERPINA10, SERPINA11, SERPINA5, SERPINA6, SERPINA9, SERPINB1, SERPINB10, SERPINB2, SERPINB3, SERPINB4, SERPINB5, SERPINB6, SERPINB8, SERPINB9,
SERPIND1, SERPINE1, SERPINE2, SERPINE3, SERPINF1, SERPING1, SERPINH1, SERPINI1, SERTAD1, SERTAD2, SERTAD3, SERTAD4, SERTM1, SERTM2, SESN1, SESN2, SESN3, SESTD1, SET, SETBP1, SETD1A, SETD1B, SETD2, SETD3, SETD4,
SETD5, SETD6, SETD7, SETD9, SETDB1, SETDB2, SETMAR, SETX, SEZ6, SEZ6L, SEZ6L2, SF1, SF3A1, SF3A2, SF3A3, SF3B1, SF3B2, SF3B3, SF3B4, SF3B5, SF3B6, SFI1, SFMBT1, SFMBT2, SFN,
SFPQ, SFR1, SFRP1, SFRP2, SFRP5, SFSWAP, SFT2D1, SFT2D2, SFT2D3, SFTA2, SFTA3, SFTPA1, SFTPA2, SFTPB, SFTPC, SFTPD, SFXN1, SFXN2, SFXN3, SFXN4, SFXN5, SGCA, SGCB, SGCE, SGCZ,
SGF29, SGIP1, SGK1, SGK2, SGK3, SGMS1, SGMS2, SGO1, SGO2, SGPL1, SGPP1, SGPP2, SGSH, SGSM1, SGSM2, SGSM3, SGTA, SGTB, SH2B1, SH2B2, SH2B3, SH2D1A, SH2D1B, SH2D2A, SH2D3A,
SH2D3C, SH2D4A, SH2D4B, SH2D5, SH2D6, SH2D7, SH3BGR, SH3BGRL, SH3BGRL2, SH3BGRL3, SH3BP1, SH3BP2, SH3BP4, SH3BP5, SH3BP5L, SH3D19, SH3GL1, SH3GL2, SH3GL3, SH3GLB1, SH3GLB2, SH3KBP1, SH3PXD2A, SH3PXD2B, SH3RF1,
SH3RF2, SH3RF3, SH3TC1, SH3TC2, SH3YL1, SHANK1, SHANK2, SHANK3, SHARPIN, SHB, SHBG, SHC1, SHC2, SHC3, SHC4, SHCBP1, SHCBP1L, SHD, SHE, SHF, SHFL, SHH, SHISA2, SHISA3, SHISA4,
SHISA5, SHISA6, SHISA7, SHISA8, SHISA9, SHISAL1, SHISAL2A, SHISAL2B, SHKBP1, SHLD1, SHLD2, SHLD3, SHMT1, SHMT2, SHOC1, SHOC2, SHOX, SHOX2, SHPK, SHPRH, SHQ1, SHROOM1, SHROOM2, SHROOM3, SHROOM4,
SHTN1, SI, SIAE, SIAH1, SIAH2, SIAH3, SIDT1, SIDT2, SIGIRR, SIGLEC1, SIGLEC10, SIGLEC11, SIGLEC12, SIGLEC14, SIGLEC15, SIGLEC5, SIGLEC6, SIGLEC7, SIGLEC8, SIGLEC9, SIGLECL1, SIGMAR1, SIK2, SIK3, SIKE1,
SIL1, SIM1, SIM2, SIMC1, SIN3A, SIN3B, SINHCAF, SIPA1, SIPA1L1, SIPA1L2, SIPA1L3, SIRAL1, SIRAL2, SIRPA, SIRPB1, SIRPB2, SIRPD, SIRPG, SIRT1, SIRT2, SIRT3, SIRT4, SIRT5, SIRT6, SIRT7,
SIT1, SIVA1, SIX1, SIX2, SIX3, SIX4, SIX5, SIX6, SKA1, SKA2, SKA3, SKAP1, SKAP2, SKI, SKIC2, SKIC3, SKIC8, SKIDA1, SKIL, SKOR1, SKOR2, SKP1, SKP2, SLA, SLA2,
SLAIN1, SLAIN2, SLAMF1, SLAMF6, SLAMF7, SLAMF8, SLAMF9, SLBP, SLC10A1, SLC10A2, SLC10A3, SLC10A4, SLC10A5, SLC10A6, SLC10A7, SLC11A1, SLC11A2, SLC12A1, SLC12A2, SLC12A3, SLC12A4, SLC12A5, SLC12A6, SLC12A7, SLC12A8,
SLC12A9, SLC13A3, SLC13A4, SLC13A5, SLC14A1, SLC14A2, SLC15A1, SLC15A2, SLC15A3, SLC15A4, SLC15A5, SLC16A1, SLC16A10, SLC16A11, SLC16A12, SLC16A13, SLC16A14, SLC16A2, SLC16A3, SLC16A4, SLC16A5, SLC16A6, SLC16A7, SLC16A8, SLC16A9,
SLC17A2, SLC17A3, SLC17A4, SLC17A5, SLC17A7, SLC17A8, SLC17A9, SLC18A1, SLC18A2, SLC18A3, SLC18B1, SLC19A1, SLC19A2, SLC19A3, SLC19A4P, SLC1A1, SLC1A2, SLC1A3, SLC1A4, SLC1A5, SLC1A6, SLC1A7, SLC20A1, SLC20A2, SLC22A10,
SLC22A11, SLC22A12, SLC22A13, SLC22A14, SLC22A15, SLC22A16, SLC22A17, SLC22A2, SLC22A23, SLC22A24, SLC22A25, SLC22A3, SLC22A31, SLC22A4, SLC22A5, SLC22A6, SLC22A8, SLC22A9, SLC23A1, SLC23A2, SLC23A3, SLC24A1, SLC24A2, SLC24A3, SLC24A4,
SLC24A5, SLC25A1, SLC25A10, SLC25A11, SLC25A12, SLC25A13, SLC25A14, SLC25A15, SLC25A16, SLC25A17, SLC25A18, SLC25A19, SLC25A2, SLC25A20, SLC25A21, SLC25A22, SLC25A23, SLC25A24, SLC25A25, SLC25A26, SLC25A27, SLC25A28, SLC25A29, SLC25A3, SLC25A30,
SLC25A31, SLC25A32, SLC25A33, SLC25A34, SLC25A35, SLC25A36, SLC25A37, SLC25A38, SLC25A39, SLC25A4, SLC25A40, SLC25A42, SLC25A43, SLC25A44, SLC25A45, SLC25A46, SLC25A47, SLC25A48, SLC25A5, SLC25A51, SLC25A52, SLC25A53, SLC25A6, SLC26A1, SLC26A10P,
SLC26A11, SLC26A2, SLC26A4, SLC26A5, SLC26A6, SLC26A7, SLC26A8, SLC26A9, SLC27A1, SLC27A2, SLC27A3, SLC27A4, SLC27A5, SLC27A6, SLC28A1, SLC28A2, SLC29A1, SLC29A2, SLC29A3, SLC29A4, SLC2A1, SLC2A10, SLC2A11, SLC2A12, SLC2A13,
SLC2A14, SLC2A2, SLC2A3, SLC2A4, SLC2A4RG, SLC2A5, SLC2A6, SLC2A7, SLC2A8, SLC2A9, SLC30A1, SLC30A10, SLC30A2, SLC30A3, SLC30A4, SLC30A5, SLC30A6, SLC30A7, SLC30A8, SLC30A9, SLC31A1, SLC31A2, SLC32A1, SLC33A1, SLC33A2,
SLC34A1, SLC34A2, SLC34A3, SLC35A1, SLC35A2, SLC35A3, SLC35A4, SLC35A5, SLC35B1, SLC35B2, SLC35B3, SLC35B4, SLC35C1, SLC35D1, SLC35D2, SLC35D3, SLC35D4, SLC35E1, SLC35E2A, SLC35E2B, SLC35E3, SLC35E4, SLC35F1, SLC35F2, SLC35F3,
SLC35F4, SLC35F5, SLC35F6, SLC35G1, SLC35G2, SLC35G4, SLC35G5, SLC35G6, SLC35H1, SLC36A1, SLC36A2, SLC36A3, SLC36A4, SLC37A1, SLC37A2, SLC37A3, SLC38A1, SLC38A10, SLC38A11, SLC38A12, SLC38A2, SLC38A3, SLC38A4, SLC38A5, SLC38A6,
SLC38A7, SLC38A8, SLC38A9, SLC39A1, SLC39A10, SLC39A11, SLC39A12, SLC39A13, SLC39A14, SLC39A2, SLC39A3, SLC39A4, SLC39A5, SLC39A6, SLC39A7, SLC39A8, SLC39A9, SLC3A1, SLC3A2, SLC40A1, SLC41A1, SLC41A2, SLC41A3, SLC43A1, SLC43A2,
SLC43A3, SLC44A1, SLC44A2, SLC44A3, SLC44A4, SLC44A5, SLC45A1, SLC45A2, SLC45A3, SLC45A4, SLC46A1, SLC46A2, SLC46A3, SLC47A1, SLC47A2, SLC48A1, SLC49A3, SLC49A4, SLC4A1, SLC4A10, SLC4A11, SLC4A1AP, SLC4A2, SLC4A3, SLC4A4,
SLC4A5, SLC4A7, SLC4A8, SLC4A9, SLC50A1, SLC51A, SLC51B, SLC52A1, SLC52A2, SLC52A3, SLC5A1, SLC5A10, SLC5A11, SLC5A2, SLC5A3, SLC5A4, SLC5A5, SLC5A6, SLC5A7, SLC5A8, SLC5A9, SLC60A1, SLC60A2, SLC61A1, SLC66A1,
SLC66A1LP, SLC66A2, SLC66A3, SLC67A1, SLC67A1-AS, SLC67A2, SLC68A1, SLC6A1, SLC6A11, SLC6A12, SLC6A13, SLC6A14, SLC6A15, SLC6A16, SLC6A17, SLC6A18, SLC6A19, SLC6A2, SLC6A20, SLC6A3, SLC6A4, SLC6A5, SLC6A6, SLC6A7, SLC6A8,
SLC6A9, SLC71A1, SLC71A2, SLC71A3P, SLC75A1, SLC7A1, SLC7A10, SLC7A11, SLC7A14, SLC7A2, SLC7A3, SLC7A4, SLC7A5, SLC7A6, SLC7A6OS, SLC7A7, SLC7A8, SLC7A9, SLC8A1, SLC8A2, SLC8A3, SLC8B1, SLC9A1, SLC9A2, SLC9A3,
SLC9A4, SLC9A5, SLC9A6, SLC9A7, SLC9A8, SLC9A9, SLC9B1, SLC9B2, SLC9C1, SLC9C2, SLC9D1, SLCO1B3, SLCO1C1, SLCO2A1, SLCO2B1, SLCO3A1, SLCO4A1, SLCO4C1, SLCO5A1, SLCO6A1, SLF1, SLF2, SLFN11, SLFN12, SLFN12L,
SLFN13, SLFN14, SLFN5, SLFNL1, SLIRP, SLIRP-OT1, SLIT1, SLIT2, SLIT3, SLITRK1, SLITRK2, SLITRK3, SLITRK4, SLITRK5, SLITRK6, SLK, SLMAP, SLN, SLPI, SLTM, SLU7, SLURP1, SLURP2, SLX4, SLX4IP,
SLX9, SMAD1, SMAD2, SMAD3, SMAD4, SMAD5, SMAD6, SMAD7, SMAD9, SMAGP, SMAP1, SMAP2, SMARCA1, SMARCA2, SMARCA4, SMARCA5, SMARCAD1, SMARCAL1, SMARCB1, SMARCC1, SMARCC2, SMARCD1, SMARCD2, SMARCD3, SMARCE1,
SMC1A, SMC1B, SMC2, SMC3, SMC4, SMC5, SMC6, SMCHD1, SMCO2, SMCO4, SMCP, SMCR8, SMDT1, SMG1, SMG5, SMG6, SMG7, SMG8, SMG9, SMIM1, SMIM10, SMIM10L1, SMIM10L2A, SMIM10L2B, SMIM11,
SMIM11B, SMIM12, SMIM13, SMIM14, SMIM15, SMIM17, SMIM19, SMIM2, SMIM20, SMIM21, SMIM22, SMIM23, SMIM24, SMIM26, SMIM28, SMIM29, SMIM30, SMIM31, SMIM32, SMIM33, SMIM35, SMIM36, SMIM39, SMIM41, SMIM43,
SMIM5, SMIM7, SMIM8, SMKR1, SMNDC1, SMO, SMOC1, SMOC2, SMOX, SMPD1, SMPD2, SMPD3, SMPD4, SMPDL3A, SMPDL3B, SMR3B, SMS, SMTN, SMTNL1, SMTNL2, SMU1, SMUG1, SMURF1, SMURF2, SMYD2,
SMYD3, SMYD4, SMYD5, SNAI1, SNAI2, SNAI3, SNAP23, SNAP25, SNAP29, SNAP47, SNAP91, SNAPC1, SNAPC2, SNAPC3, SNAPC4, SNAPC5, SNAPIN, SNCA, SNCAIP, SNCB, SNCG, SND1, SNED1, SNF8, SNIP1,
SNN, SNORC, SNPH, SNRK, SNRNP200, SNRNP25, SNRNP27, SNRNP35, SNRNP40, SNRNP48, SNRNP70, SNRPA, SNRPA1, SNRPB, SNRPB2, SNRPC, SNRPD1, SNRPD2, SNRPD3, SNRPE, SNRPF, SNRPG, SNRPN, SNTA1, SNTB1,
SNTB2, SNTG1, SNTG2, SNU13, SNUPN, SNURF, SNW1, SNX1, SNX10, SNX11, SNX12, SNX13, SNX14, SNX15, SNX16, SNX17, SNX18, SNX19, SNX2, SNX20, SNX21, SNX22, SNX24, SNX25, SNX27,
SNX29, SNX3, SNX30, SNX31, SNX32, SNX33, SNX4, SNX5, SNX6, SNX7, SNX8, SNX9, SOAT1, SOAT2, SOBP, SOCS1, SOCS2, SOCS3, SOCS4, SOCS5, SOCS6, SOCS7, SOD1, SOD2, SOD3,
SOFU1, SOHLH1, SOHLH2, SON, SORBS1, SORBS2, SORBS3, SORCS1, SORCS2, SORCS3, SORD, SORL1, SORT1, SOS1, SOS2, SOST, SOWAHA, SOWAHB, SOWAHC, SOWAHD, SOX1, SOX10, SOX11, SOX12, SOX13,
SOX14, SOX15, SOX17, SOX18, SOX2, SOX21, SOX3, SOX30, SOX4, SOX5, SOX6, SOX7, SOX8, SOX9, SP1, SP100, SP110, SP140, SP140L, SP2, SP3, SP4, SP5, SP6, SP7,
SP8, SP9, SPA17, SPAAR, SPACA1, SPACA3, SPACA4, SPACA5, SPACA6, SPACA9, SPACDR, SPAG1, SPAG16, SPAG17, SPAG4, SPAG5, SPAG6, SPAG7, SPAG8, SPAG9, SPANXN1, SPARC, SPARCL1, SPART, SPAST,
SPATA1, SPATA12, SPATA13, SPATA16, SPATA17, SPATA18, SPATA19, SPATA2, SPATA20, SPATA22, SPATA24, SPATA25, SPATA2L, SPATA3, SPATA31E1, SPATA31G1, SPATA31J1, SPATA32, SPATA33, SPATA4, SPATA6, SPATA6L, SPATA7, SPATA8, SPATA9,
SPATC1, SPATC1L, SPATS1, SPATS2, SPATS2L, SPC24, SPC25, SPCS1, SPCS2, SPCS3, SPDEF, SPDL1, SPDYA, SPDYC, SPDYE4, SPECC1, SPECC1L, SPEF1, SPEF2, SPEG, SPEM1, SPEM2, SPEM3, SPEN, SPESP1
